# glutathione derivative biosynthetic process (GO:1901687)

Organism: Mus musculus
Source: miEAA, GO Annotations indirect mature

microRNAs (1):
mmu-miR-96-5p
